Organism: Mus musculus
Source: miEAA, GO Annotations indirect mature

microRNAs (12):
- mmu-miR-3079-3p
- mmu-miR-3969
- mmu-miR-139-5p
- mmu-miR-411-5p
- mmu-miR-151-3p
- mmu-miR-425-5p
- mmu-miR-15a-5p
- mmu-miR-5133
- mmu-miR-298-5p
- mmu-miR-541-5p
- mmu-miR-3971
- mmu-miR-3105-5p

microRNA set: methylosome (GO:0034709)
